Gene list: Peripheral Nervous System Diseases
Species: Homo sapiens
Database: Harmonizome dataset HuGE Navigator Gene-Phenotype Associations
Set type: phenotype
Association: gene-phenotype associations by automated GWAS curation
Measurement: genetic association by text-mining

Genes (59):
IL4, ACYP2, CYP2C8, CTSS, ICAM1, HFE, GSTM1, MT-ND2, OPRM1, SERPINB2, EPHA4, TNF, MPZ, CXCR4, TYMS, CTLA4, KIF1A, DYNC1I1, CYP2E1, SCN4A, APOE, FOXC1, RFX2, GCH1, NLRP2,
MT-ND1, ABCA1, ERCC1, ABCG1, ABCB1, FARS2, CYP17A1, SCN2A, GJE1, MYD88, XRCC3, ITGA1, GSTP1, SLC12A6, POLG, KCNS1, CSGALNACT1, MTHFR, SCN10A, TCF4, DLEU7, BTG4, TAC1, CYP1A1, XKR4,
PSMB1, FMR1, ITGB3, EPHA6, ABCC2, GSTT1, CAMK2N1, PPARD, EPHA5
